# glycolipid biosynthetic process (GO:0009247)

Organism: Homo sapiens
Source: miEAA, GO Annotations indirect mature

microRNAs (35):
- hsa-miR-143-5p
- hsa-miR-21-5p
- hsa-miR-6741-3p
- hsa-miR-5698
- hsa-miR-891a-3p
- hsa-miR-218-5p
- hsa-miR-30c-5p
- hsa-miR-6829-3p
- hsa-miR-335-5p
- hsa-miR-6791-3p
- hsa-miR-615-3p
- hsa-miR-6499-3p
- hsa-miR-1237-3p
- hsa-miR-15b-5p
- hsa-miR-192-5p
- hsa-miR-4284
- hsa-miR-6868-3p
- hsa-miR-1307-3p
- hsa-miR-1304-3p
- hsa-miR-760
- hsa-miR-1281
- hsa-miR-4638-5p
- hsa-miR-526b-5p
- hsa-miR-324-3p
- hsa-miR-504-3p
- hsa-miR-6890-3p
- hsa-miR-30b-5p
- hsa-miR-1248
- hsa-miR-10a-5p
- hsa-miR-215-5p
- hsa-miR-26a-5p
- hsa-miR-484
- hsa-miR-5693
- hsa-miR-4772-3p
- hsa-miR-5193
